Gene set: MP_ABNORMAL_GUT_FLORA_BALANCE
Species: Mus musculus
Database: MSigDB 2026.2.Mm, Mammalian Phenotype Ontology
Description: anomaly in the ratio of microorganisms that live in the digestive tracts of animals, many of which perform symbiotic functions to the host
Exact source: MP:0010377

Members (24):
- Sugct (succinyl-CoA glutarate-CoA transferase)
- Ccl28 (C-C motif chemokine ligand 28)
- Fam3d (FAM3 metabolism regulating signaling molecule D)
- Prap1 (proline-rich acidic protein 1)
- Pglyrp1 (peptidoglycan recognition protein 1)
- Nlrp3 (NLR family, pyrin domain containing 3)
- Il18 (interleukin 18)
- Myd88 (myeloid differentiation primary response gene 88)
- Pglyrp3 (peptidoglycan recognition protein 3)
- Reg3g (regenerating islet-derived 3 gamma)
- Pycard (PYD and CARD domain containing)
- Fhip2b (FHF complex subunit HOOK interacting protein 2B)
- Olfm4 (olfactomedin 4)
- Klk5 (kallikrein related-peptidase 5)
- Ikzf1 (IKAROS family zinc finger 1)
- Pglyrp4 (peptidoglycan recognition protein 4)
- Pik3cd (phosphatidylinositol-4,5-bisphosphate 3-kinase catalytic subunit delta)
- Aicda (activation-induced cytidine deaminase)
- Adnp (activity-dependent neuroprotective protein)
- Percc1 (proline and glutamate rich with coiled coil 1)
- Pglyrp2 (peptidoglycan recognition protein 2)
- Rnase4 (ribonuclease, RNase A family 4)
- Nlrp6 (NLR family, pyrin domain containing 6)
- Tlr5 (toll-like receptor 5)
